pancreatic ductal adenocarcinoma
Xenopus laevis, Alliance of Genome Resources disease annotations

A pancreatic adenocarcinoma that derives from pancreatic duct cells.

Identifier: DOID:3498
Synonyms: ductal adenocarcinoma of the pancreas; pancreatic tubular adenocarcinoma; PDAC
Parent terms: is a pancreatic ductal carcinoma; is a pancreatic adenocarcinoma
Child terms with annotated genes: pancreatic adenosquamous carcinoma (2)
Evidence codes: IEA electronic annotation

Associated genes (42):
- fubp1.S (far upstream element binding protein 1 S homeolog): marker via orthology, IEA based on FUBP1 (Hsa)
- ptprb.S (protein tyrosine phosphatase, receptor type B S homeolog): marker via orthology, IEA based on PTPRB (Hsa)
- rac1.L (Rac family small GTPase 1 L homeolog): marker via orthology, IEA based on RAC1 (Hsa)
- e2f1.S (E2F transcription factor 1 S homeolog): marker via orthology, IEA based on E2F1 (Hsa) | implicated via orthology, IEA based on E2F1 (Hsa)
- calr.L (calreticulin homeolog L): implicated via orthology, IEA based on CALR (Hsa)
- tgfb2.L (transforming growth factor beta 2 L homeolog): marker via orthology, IEA based on TGFB2 (Hsa)
- foxm1p.L: marker via orthology, IEA based on FOXM1 (Hsa)
- tgfbr1.S (transforming growth factor beta receptor I S homeolog): implicated via orthology, IEA based on TGFBR1 (Hsa)
- pld1.S (phospholipase D1 S homeolog): marker via orthology, IEA based on PLD1 (Hsa)
- agr2.S (anterior gradient 2, protein disulphide isomerase family member S homeolog): marker via orthology, IEA based on AGR2 (Hsa)
- tgfb2.S (transforming growth factor beta 2 S homeolog): marker via orthology, IEA based on TGFB2 (Hsa)
- e2f1.L (E2F transcription factor 1 L homeolog): marker via orthology, IEA based on E2F1 (Hsa) | implicated via orthology, IEA based on E2F1 (Hsa)
- tgfbr1.L (transforming growth factor beta receptor I L homeolog): implicated via orthology, IEA based on TGFBR1 (Hsa)
- agr2.L (anterior gradient 2, protein disulphide isomerase family member L homeolog): marker via orthology, IEA based on AGR2 (Hsa)
- vegfd.L (vascular endothelial growth factor D): marker via orthology, IEA based on VEGFD (Hsa)
- hspa8.L (heat shock protein family A (Hsp70) member 8 L homeolog): marker via orthology, IEA based on HSPA8 (Hsa)
- pld1.L (phospholipase D1 L homeolog): marker via orthology, IEA based on PLD1 (Hsa)
- ptprb.L (protein tyrosine phosphatase, receptor type B L homeolog): marker via orthology, IEA based on PTPRB (Hsa)
- pik3cg.S (phosphatidylinositol-4,5-bisphosphate 3-kinase catalytic subunit gamma S homeolog): marker via orthology, IEA based on PIK3CG (Hsa)
- cdk4.S (cyclin-dependent kinase 4 S homeolog): marker via orthology, IEA based on CDK4 (Hsa)
- ccnd1.S (cyclin D1 S homeolog): marker via orthology, IEA based on CCND1 (Hsa) | implicated via orthology, IEA based on CCND1 (Hsa)
- glipr2.L (GLI pathogenesis-related 2 L homeolog): marker via orthology, IEA based on GLIPR2 (Hsa)
- fubp1.L (far upstream element binding protein 1 L homeolog): marker via orthology, IEA based on FUBP1 (Hsa)
- pik3r2.S (phosphoinositide-3-kinase regulatory subunit 2 S homeolog): implicated via orthology, IEA based on PIK3R2 (Hsa)
- calr.S (calreticulin homeolog S): implicated via orthology, IEA based on CALR (Hsa)
- got1.S (glutamic-oxaloacetic transaminase 1 homeolog): implicated via orthology, IEA based on GOT1 (Hsa)
- cd59.L (CD59 molecule (CD59 blood group) L homeolog): marker via orthology, IEA based on CD59 (Hsa)
- ccnd1.L (cyclin D1 L homeolog): implicated via orthology, IEA based on CCND1 (Hsa) | marker via orthology, IEA based on CCND1 (Hsa)
- tgfb1.S (transforming growth factor beta 1 S homeolog): marker via orthology, IEA based on TGFB1 (Hsa)
- akr7a2.L (aldo-keto reductase family 7, member A2 L homeolog): marker via orthology, IEA based on AKR7A2 (Hsa)
- tgfb1.L (transforming growth factor beta 1 L homeolog): marker via orthology, IEA based on TGFB1 (Hsa)
- ptprm.L (protein tyrosine phosphatase, receptor type M L homeolog): marker via orthology, IEA based on PTPRM (Hsa)
- glipr2.S (GLI pathogenesis-related 2 S homeolog): marker via orthology, IEA based on GLIPR2 (Hsa)
- vnn2.L (vanin 2 L homeolog): marker via orthology, IEA based on VNN1 (Hsa)
- pik3cg.L (phosphatidylinositol-4,5-bisphosphate 3-kinase catalytic subunit gamma L homeolog): marker via orthology, IEA based on PIK3CG (Hsa)
- pik3r2.L (phosphoinositide-3-kinase regulatory subunit 2 L homeolog): implicated via orthology, IEA based on PIK3R2 (Hsa)
- foxm1.S (forkhead box M1 S homeolog): marker via orthology, IEA based on FOXM1 (Hsa)
- smad2.S (SMAD family member 2 S homeolog): marker via orthology, IEA based on SMAD2 (Hsa)
- akr7a2.S (aldo-keto reductase family 7, member A2 S homeolog): marker via orthology, IEA based on AKR7A2 (Hsa)
- smad2.L (SMAD family member 2 L homeolog): marker via orthology, IEA based on SMAD2 (Hsa)
- ptprm.S (protein tyrosine phosphatase, receptor type M S homeolog): marker via orthology, IEA based on PTPRM (Hsa)
- rala.L (v-ral simian leukemia viral oncogene homolog A (ras related) L homeolog): marker via orthology, IEA based on RALA (Hsa)
